# F-box domain binding

Organism: Homo sapiens
Source: Gene Ontology annotations
Aspect: molecular function
Evidence codes: IMP mutant phenotype; IPI physical interaction

Binding to an F-box domain of a protein.

Genes annotated directly (3):
- PRKN (parkin RBR E3 ubiquitin protein ligase): enables, IPI with FBXW7 (occurs in frontal cortex) PMID:12628165
- SKP1 (S-phase kinase associated protein 1): enables, IPI with BTRC (occurs in SCF ubiquitin ligase complex; part of protein polyubiquitination) PMID:12820959
- STYX (serine/threonine/tyrosine interacting protein): enables, IMP PMID:28007894

Identifier: GO:1990444
Parent terms: is a protein domain specific binding
